Gene set: endostatin
Species: Homo sapiens
Database: Harmonizome dataset GeneRIF Biological Term Annotations
Set type: biological term
Association: gene-biological term associations from literature-supported statements describing functions of genes
Measurement: association by literature curation

Genes (34):
ANG, ANGPT1, ANGPT2, AR, BECN1, CAV1, CCND1, CD34, COL18A1, CTNNB1, CTSL, CTSS, ENG, FGF2, FLT4, ITGA5, ITGA9, ITGB1, LGALS1, LGALS3, LGALS8, LTA, NOS3, ODC1, P2RY1,
P2RY12, PLG, RUNX2, SELE, SERPINH1, SPP1, TGM2, TNFSF10, VEGFA
